# TEAD3 (TEA domain transcription factor 3)

Organism: Homo sapiens
Source: ChEA3 tissue library, pancreas
Content: genes co-expressed with the factor in samples of this tissue

Co-expressed genes (300):
THBS3 LZTS2 CACNB3 HDAC7 PACS2 ARHGEF17 DOCK6 RGL2 TOP3B SRC SEMA4C TEPSIN OSBPL5 PIP5K1C DMPK PRSS22 ENGASE CICP14 ABCC10 STK36 SLC12A4 ESRP2 SIN3B MIER2 ATG4B
MIGA2 MED25 RABL2A INPPL1 CAPN10 WBP1 KMT2B EPS8L2 LZTR1 SH3GLB2 SSH3 ANAPC2 RHOT2 HGS ZMIZ2 FHIP2B NCKAP5L FZR1 TRAF4 STK25 MAPK8IP3 NRBP2 PHLDB1 MAU2 TMEM259
DTX2P1 TSC2 CPSF1 WASH2P TMEM198B PPIL2 LRP1 PPP1R12C KAT2A BMP1 PLD2 KMT5C ARRDC1 SPPL2B ARFGAP1 MROH1 STAT6 ARHGEF16 RECQL5 UBALD1 POLM LAMB2 CCDC120 CLK2 LCAT
INTS11 DENND6B JMJD7-PLA2G4B PCSK7 RAB40C D2HGDH FAAP100 ZNF444 PDLIM7 RFNG PLXNB1 C1orf159 SH2D3A PRR12 DENND4B LRRC14 CTDSP1 PCED1A UCKL1 TMC6 HDAC10 SIX5 LMBR1L MED15 NFATC4
CYTH2 CDK18 BTBD2 MAST2 RNF31 SH2B1 AC093838.4 RP11-274B21.3 BICRA CARD10 IL4R DGKQ PIGQ FHOD1 MTA1 DCAF15 GGA3 KLC4 DMWD WDR90 TRIP10 AGAP4 EFEMP2 PRR5 XRCC3
SMTN LIME1 RTEL1-TNFRSF6B EML3 MRI1 ANO8 TMEM63A TBC1D17 LPIN3 SLC8B1 LPAR2 ZNF335 GRK2 TAF1C ZNF276 TRPM4 CEP170B SLC26A6 SLC25A29 CNKSR1 PFKL CLASRP CALCOCO1 PLEKHM1P1 ZSWIM4
LDB1 NPEPL1 INPP5E CENPT ARHGAP27 SLC39A13 RHBDF2 SYMPK FAM193B EPHA1 SAMD10 MIB2 DHX34 FBXL8 PLA2G6 CDK10 PROSER3 MNT SLC49A3 ZNF513 SPATA20 ZDHHC8 ALS2CL CNOT12 CCDC57
FCHSD1 KIFC2 PI4KAP2 ZNF707 RHBDF1 PLXNA3 AGAP3 IFT140 PHYKPL AC145212.2 TUBGCP6 PRKD2 ZFTRAF1 SEMA4G SLC27A1 MZF1 MED24 OSBPL7 NDOR1 PICK1 WASH7P ARHGAP33 SLC12A9 PIDD1 SIRT7
MICALL2 LLGL2 AGAP5 TRIM11 MYO15B VPS9D1 LRSAM1 TSNARE1 SGSM3 REXO1 GTF2IRD1 RNF207 TRABD PNPLA2 E4F1 TGFB1I1 SF3A2 MAP2K7 PTK6 MOV10 ELMO3 PTOV1 EXD3 DUS1L ANGPTL8
SH3GL1P3 ARHGEF1 TRMT2A RFX1 NUMBL CAPN15 ABCD4 AP1G2 PML SBF1 ELN PLXNB2 WASH6P AGAP9 ZYX MAN2C1 GLI4 RP11-274B21.2 COQ8B MC1R INTS3 HSPG2 NYNRIN FASTK CSNK1G2
GGA1 PABPC1L CYBC1 LMF2 CPT1B IDUA RABL2B ARAP3 CABIN1 GDPD5 ZGPAT RABEP2 TMEM44 TYK2 EHMT2 PNKP ZBTB48 EME2 BRAT1 ZNF692 ACBD4 DNM2 MXRA8 BRF1 ZSWIM8
PILRB MAP3K6 SFXN3 RDH13 TRIOBP ATG16L2 SBNO2 FRS3 DTX2 POLRMT CCDC142 SNAPC4 SELENOO STK11 STXBP2 WDR24 RGS12 DNASE1 FHIP1B CACTIN PLEKHG5 CTC-250P20.2 MLLT6 RP11-206L10.2 ERF
